Organism: Rattus norvegicus
Source: miEAA, miRWalk Pathways mature

microRNAs (1):
- rno-miR-290

microRNA set: WP1311 Folic Acid Network
